Organism: Homo sapiens
Source: Harmonizome dataset PFOCR Pathway Figure Associations 2024
Set type: pathway
Association: protein-pathway associations extracted from figures in published literature
Measurement: association by literature curation

Genes (17):
CASP8, CCL2, CD40, CFLAR, CSF3, FASLG, IFNA1, IKBKE, IL10, IRAK2, IRF1, LTA, MYD88, NFKB2, TLR1, TNFRSF1B, TNFSF10

Set: PMC2837270__F8
Seoul virus suppresses NFKB-mediated inflammatory responses of antigen presenting cells from Norway rats (Pathway Figure Optical Character Recognition, )
Study: PMC2837270
Link: https://pfocr.wikipathways.org/figures/PMC2837270__F8.html
